Phenotype: resistance to chemicals: decreased (phenylbutazone)
Species: Saccharomyces cerevisiae S288C
Database: Saccharomyces Genome Database phenotype annotations
Parent terms: is a resistance to chemicals: decreased

Genes whose perturbation gives this phenotype (2):
- HIR1 (Hir1p): null, heterozygous diploid, systematic mutation set PMID:14718172
- CIR2 (electron-transferring-flavoprotein dehydrogenase): null, heterozygous diploid, systematic mutation set PMID:14718172
